isoleucine transport
Homo sapiens, Gene Ontology annotations

The directed movement of isoleucine, (2R*,3R*)-2-amino-3-methylpentanoic acid, into, out of or within a cell, or between cells, by means of some agent such as a transporter or pore.

Identifier: GO:0015818
Parent terms: is a branched-chain amino acid transport; is a neutral amino acid transport
Child terms with annotated genes: isoleucine transmembrane transport (1)
Aspect: biological process
Evidence codes: IDA direct assay; IEA electronic annotation; ISS sequence or structural similarity

Genes annotated directly (4):
- SLC43A2 (solute carrier family 43 member 2): involved in, IDA PMID:15659399
- SLC7A5 (solute carrier family 7 member 5): involved in, IDA PMID:11557028; IEA
- SLC3A2 (solute carrier family 3 member 2): involved in, IDA PMID:11311135; IDA PMID:11557028
- SLC43A1 (solute carrier family 43 member 1): involved in, IDA PMID:12930836; ISS; IEA

Further genes annotated to more specific terms (1):
SLC6A20
